Organism: Mus musculus
Source: Gene Ontology annotations
Aspect: biological process
Evidence codes: IDA direct assay; IEA electronic annotation; IMP mutant phenotype; ISO sequence orthology

Genes annotated directly (7):
- Hspa1a (heat shock protein family A (Hsp70) member 1A): involved in, ISO
- Hspa1b (heat shock protein family A (Hsp70) member 1B): involved in, ISO
- Nagk (N-acetylglucosamine kinase): involved in, IDA PMID:36002575; IEA; ISO
- Peli3 (pellino 3): acts upstream of or within, IMP PMID:23892723
- Slc15a3 (solute carrier family 15, member 3): involved in, IDA PMID:24695226
- Slc15a4 (solute carrier family 15, member 4): involved in, IDA PMID:24695226
- Tlr4 (toll-like receptor 4): acts upstream of or within, IDA (positively regulates nucleotide-binding oligomerization domain containing 2 signaling pathway) PMID:18261938

GO term: positive regulation of nucleotide-binding oligomerization domain containing 2 signaling pathway
Any process that activates or increases the frequency, rate, or extent of the nucleotide-binding oligomerization domain containing 2 (NOD2) pathway.
Identifier: GO:0070434
Synonyms: positive regulation of NOD2 signaling pathway; positive regulation of nucleotide-binding oligomerization domain containing 2 signalling pathway
Parent terms: is a positive regulation of nucleotide-binding domain, leucine rich repeat containing receptor signaling pathway; is a regulation of nucleotide-binding oligomerization domain containing 2 signaling pathway
Regulates: positively regulates nucleotide-binding oligomerization domain containing 2 signaling pathway
